# Central nervous system lymphoma primary

Organism: Homo sapiens
Source: Enrichr library Rare Diseases AutoRIF Gene Lists
Set type: genes associated with a disease
Resource: https://amp.pharm.mssm.edu/geneshot/

Genes (132):
HP, CXCR4, ABO, MUM1, BRAF, CARD9, RB1, BCR, MDM2, PRDM1, TBL1XR1, APC, POU5F1, ACVRL1, MGMT, REN, CD4, BTK, IL6, RPL22, CR1, CD79A, MTR, BCL6, C7,
RPE, MVP, DAPK2, KRAS, REL, ARC, RAC1, FAS, GFAP, XBP1, PRL, SRC, SPP1, CD163, STS, NSF, IVL, ICAM1, LARS1, MMUT, SDC1, IRF4, POR, TCF3, TLE5,
PRKN, SRI, NPS, POMC, PDCD1, CASP3, MYD88, TIAM1, CD22, CD79B, PTPRK, CRP, IGHV4-34, ASL, CD34, ERAS, ALK, TOX, BCL2L1, BAX, CD5, CXCL13, FBL, PIM1, CDKN2A,
AGA, MKI67, HLA-A, MOK, TNFAIP3, MALT1, CD19, MTHFR, IL10, FOXP1, CXCL12, RHO, GAN, MYC, LGALS3, HDC, CD44, STAT3, CISH, CD27, BCL10, MVD, HRK, CD68, PCNA,
POLE, C3, PTEN, CARD11, CD274, PIP, MARCO, NODAL, CDKN1B, BAD, PTPN11, TNF, CXCR5, LMO2, CD2, UCHL1, CD1A, EFS, PML, BCL2, EGFR, SCT, FOXP3, PAX5, CD7,
LPL, PTS, STAT6, ETV6, TP53, PTGS2, MTOR
